Organism: Rattus norvegicus
Source: Gene Ontology annotations
Aspect: biological process
Evidence codes: ISO sequence orthology

Genes annotated directly (1):
- Nav2 (neuron navigator 2): acts upstream of or within, ISO

Further genes annotated to more specific terms (6):
Adra1a Adra1b Adra1d Asic2 Calca Chrna7

GO term: regulation of systemic arterial blood pressure by baroreceptor feedback
The neural regulation of blood pressure in which baroreceptors sense the amount of stretch occurring in vessels and respond to the input via central nervous system control.
Identifier: GO:0003025
Synonyms: baroreceptor regulation of systemic arterial blood pressure
Parent terms: is a nervous system process involved in regulation of systemic arterial blood pressure
Child terms with annotated genes: regulation of systemic arterial blood pressure by carotid sinus baroreceptor feedback (5); regulation of systemic arterial blood pressure by aortic arch baroreceptor feedback (1)
